# gga-miR-12275-5p

Organism: Gallus gallus
Source: miRDB v6.0
Method: targets predicted by MirTarget, scored from 50 to 100; a score above 80 is most likely real

Predicted targets, score 80 to 90 (1):
ATP2B4

Predicted targets, score 90 to 100 (1):
WWOX
